Gastrointestinal angiodysplasia
Homo sapiens, Human Phenotype Ontology gene annotations

Dysplasia affecting the vasculature of the gastrointestinal tract.

Identifier: HP:0000471
Synonyms: GI angiodysplasia
Parent terms: is a Abnormal gastrointestinal vascular morphology

Genes with this phenotype in their diseases (3):
- ACVRL1 (activin A receptor like type 1): telangiectasia, hereditary hemorrhagic, type 2 (OMIM:600376)
- ENG (endoglin): telangiectasia, hereditary hemorrhagic, type 1 (OMIM:187300)
- VWF (von Willebrand factor): von Willebrand disease 1 (OMIM:193400)
